Organism: Homo sapiens
Source: MSigDB 2026.2.Hs, GO biological process

Members (7):
OPRK1, INHA, NPVF, GJA1, INHBB, INHBA, TACR2

Set: GOBP_NEGATIVE_REGULATION_OF_GONADOTROPIN_SECRETION
negative regulation of gonadotropin secretion
Exact source: GO:0032277
